Organism: Pseudomonas aeruginosa PAO1
Source: Gene Ontology annotations
Aspect: molecular function
Evidence codes: IEA electronic annotation; IMP mutant phenotype

Genes annotated directly (5):
- phnB: enables, IMP PMID:2153661; IEA
- phnA: enables, IMP PMID:2153661; IEA
- trpG: enables, IMP PMID:2153661; IEA
- phzE1 (phenazine biosynthesis protein PhzE): enables, IEA
- trpE: enables, IMP PMID:2153661; IEA

GO term: anthranilate synthase activity
Catalysis of the reaction: chorismate + L-glutamine = anthranilate + pyruvate + L-glutamate.
Identifier: GO:0004049
Parent terms: is a oxo-acid-lyase activity
